# maintenance of protein location in mitochondrion

Organism: Canis lupus familiaris
Source: Gene Ontology annotations
Aspect: biological process
Evidence codes: IEA electronic annotation

Any process in which a protein is maintained in a specific location in a mitochondrion, and is prevented from moving elsewhere.

Genes annotated directly: involved in, IEA (4):
HK1, HK2, PINK1, TSPO

Identifier: GO:0072656
Parent terms: is a maintenance of protein localization in organelle; part of protein localization to mitochondrion
